Organism: Mus musculus
Source: Mouse Genome Informatics, Mammalian Phenotype annotations of single-gene genotypes

Genes whose perturbation gives this phenotype (21):
- Selenok (selenoprotein K): Selenok<tm1a(EUCOMM)Wtsi>/Selenok<tm1a(EUCOMM)Wtsi>
- Gmds (GDP-mannose 4, 6-dehydratase): Gmds<tm1a(KOMP)Wtsi>/Gmds<tm1a(KOMP)Wtsi>
- Prkab1 (protein kinase, AMP-activated, beta 1 non-catalytic subunit): Prkab1<tm1a(KOMP)Wtsi>/Prkab1<tm1a(KOMP)Wtsi>
- Chd7 (chromodomain helicase DNA binding protein 7): Chd7<Whi>/Chd7<+> PMID:36232804
- Dusp26 (dual specificity phosphatase 26): Dusp26<tm1a(KOMP)Wtsi>/Dusp26<tm1a(KOMP)Wtsi>
- Cldn16 (claudin 16): Cldn16<tm1.1Dmu>/Cldn16<tm1.1Dmu> PMID:20147368
- Abhd16a (abhydrolase domain containing 16A): Abhd16a<tm1a(EUCOMM)Wtsi>/Abhd16a<tm1a(EUCOMM)Wtsi>
- Serinc3 (serine incorporator 3): Serinc3<tm1a(KOMP)Wtsi>/Serinc3<tm1a(KOMP)Wtsi>
- Scg5 (secretogranin V): Scg5<tm1Led>/Scg5<tm1Led> PMID:12021197
- Wnk4 (WNK lysine deficient protein kinase 4): Wnk4<tm1Pfi>/Wnk4<tm1Pfi> PMID:22550170
- Slc25a21 (solute carrier family 25 (mitochondrial oxodicarboxylate carrier), member 21): Slc25a21<tm1d(KOMP)Wtsi>/Slc25a21<tm1d(KOMP)Wtsi>
- Dclk1 (doublecortin-like kinase 1): Dclk1<tm1a(EUCOMM)Wtsi>/Dclk1<tm1a(EUCOMM)Wtsi>
- Zmynd8 (zinc finger, MYND-type containing 8): Zmynd8<tm1a(EUCOMM)Wtsi>/Zmynd8<+>
- Trpm6 (transient receptor potential cation channel, subfamily M, member 6): Trpm6<tm1.1Rws>/Trpm6<+> PMID:19692351
- Stk39 (serine/threonine kinase 39): Stk39<tm1.2Slin>/Stk39<tm1.2Slin> PMID:20813865; Stk39<tm1.1Arte>/Stk39<tm1.1Arte> PMID:20091762; Stk39<tm2.1Arte>/Stk39<tm2.1Arte> PMID:25994507
- Slc12a3 (solute carrier family 12, member 3): Slc12a3<tm1Ges>/Slc12a3<tm1Ges> PMID:9786924; Slc12a3<em3Gpt>/Slc12a3<em3Gpt> PMID:36370249; Slc12a3<em4Gpt>/Slc12a3<em4Gpt> PMID:36370249; 1 more
- Cdk14 (cyclin dependent kinase 14): Cdk14<tm1a(KOMP)Wtsi>/Cdk14<tm1a(KOMP)Wtsi>
- Cnnm2 (cyclin M2): Cnnm2<tm1.1Hmik>/Cnnm2<+> PMID:28033128
- Cnnm4 (cyclin M4): Cnnm4<tm1a(EUCOMM)Wtsi>/Cnnm4<tm1a(EUCOMM)Wtsi> PMID:24339795; Cnnm4<tm1b(EUCOMM)Wtsi>/Cnnm4<tm1b(EUCOMM)Wtsi> PMID:28033128
- Slc41a3 (solute carrier family 41, member 3): Slc41a3<tm1a(KOMP)Wtsi>/Slc41a3<tm1a(KOMP)Wtsi> PMID:27349617; Slc41a3<tm1a(KOMP)Wtsi>/Slc41a3<tm1a(KOMP)Wtsi> PMID:36049064
- Trpm7 (transient receptor potential cation channel, subfamily M, member 7): Trpm7<tm1Agry>/Trpm7<+> PMID:21045827

Further genes annotated to more specific terms (1):
- Kel (Kell metallo-endopeptidase)

Phenotype: decreased circulating magnesium level
a reduction in the blood concentration of magnesium
Identifier: MP:0010093
Synonyms: hypomagnesaemia; hypomagnesemia; reduced circulating magnesium level
Parent terms: is a abnormal circulating magnesium level; is a decreased magnesium level
Child terms with annotated genes: decreased erythrocyte magnesium level (2)
